Gene set: peptide transport (GO:0015833)
Species: Saccharomyces cerevisiae
Database: YeastEnrichr library GO Biological Process 2018
Set type: genes annotated to a Gene Ontology biological process

Genes (14):
YGL114W, YRB1, YRB2, STE6, OPT1, VPS24, DID4, PTR2, DID2, OPT2, PGA2, VPS41, NUP2, PGA3
